Organism: Schizosaccharomyces pombe
Source: Gene Ontology annotations
Aspect: biological process
Evidence codes: EXP inferred from experiment; IGI genetic interaction; IMP mutant phenotype

Genes annotated directly (7):
- tor2 (TORC1 serine/threonine protein kinase Tor2): involved in, IMP PMID:17046992
- puc1 (G1 cyclin Puc1): involved in, EXP PMID:9201720
- pat1 (serine/threonine protein kinase Ran1/Pat1): involved in, EXP PMID:9201720
- cig1 (G1/S-specific B-type cyclin Cig1): involved in, IMP PMID:9303310
- cdc2 (cyclin-dependent protein kinase Cdk1/Cdc2): involved in, IMP PMID:9034336
- cdc10 (DNA-binding transcription factor, MBF transcription factor complex subunit Cdc10): involved in, IMP PMID:9034336
- cig2 (G1/S-specific B-type cyclin Cig2): involved in, IMP PMID:7909513; IGI with cdc13 PMID:8631306; IMP PMID:8657126; IMP PMID:9034336

Further genes annotated to more specific terms (5):
cdc13 par1 rum1 pas1 pef1

GO term: positive regulation of G1/S transition of mitotic cell cycle
Any signaling pathway that increases or activates a cell cycle cyclin-dependent protein kinase to modulate the switch from G1 phase to S phase of the mitotic cell cycle.
Identifier: GO:1900087
Synonyms: up regulation of G1/S transition of mitotic cell cycle; up-regulation of G1/S transition of mitotic cell cycle; upregulation of G1/S transition of mitotic cell cycle
Parent terms: is a positive regulation of mitotic cell cycle phase transition; is a positive regulation of cell cycle G1/S phase transition; is a regulation of G1/S transition of mitotic cell cycle
Regulates: positively regulates G1/S transition of mitotic cell cycle
Child terms with annotated genes: traversing start control point of mitotic cell cycle (6)
